ZNF37A (zinc finger protein 37A)
Homo sapiens, ChEA3 tissue library, heart

Content: genes co-expressed with the factor in samples of this tissue

Co-expressed genes (300):
CLN5, ALPK1, ZNF37BP, EFCAB6, MKLN1, ZNF562, POLK, STK3, ZNF333, CCDC122, TBC1D32, ATP11B, EFHC1, SCAF11, ZNF585B, MAP3K2, NPHP3, MYO9A, GK5, MORC3, ADAM32, PIK3CA, FAM151B, NEGR1, PUS7L,
LATS1, NXNL2, RUFY2, SNX13, TCEANC2, N4BP2L2, TRAPPC3L, ZSCAN30, ARFGEF1, ZNF224, KRIT1, BIRC6, SPAG9, AKAP11, GVQW1, REV3L, FNIP1, POU5F2, CCDC144BP, EPPIN, SZT2, PGBD2, TRPM7, XIAP, DDX60L,
MACF1, ZNF26, GDAP2, USP8, KIAA0825, ATXN1, MTO1, WDFY3, RELCH, PCDH9, AGO3, KLRD1, HECTD1, CCDC30, ZNF736, SETX, RBMS3, PARD3B, SECISBP2L, ZNF546, ZNF429, MLH3, ZNF17, MTRFR, RP11-749H20.3,
SPATA6L, CCDC171, PHC3, CHRM5, ZNF44, MBD5, MYCBP2, ATAD2B, ZNF680, LNPEP, NEK1, ZNF568, ZNF772, KRABD5, LPP, ASH1L, ZNF81, VCPIP1, ZNF132, RICTOR, NR2C2, INVS, DOP1A, MFAP3, ZNF283,
SPG11, TMC2, IBTK, APC, STAM2, RP11-632K20.7, ARHGAP21, ANKRD36C, INO80D, ZHX1, ZNF527, STAG1, MIA3, BDP1, ZNF470, ZC3H12C, AC000367.1, ZNF480, ERCC6L2, PDE10A, AL023806.1, WHAMMP2, RNASEL, ZC3H11D, ZNF619,
SLC35F5, DNAH12, ZNF780B, ZFYVE16, ZNF621, NUFIP2, CHM, PDE12, BLTP1, SERPINA10, ZNF790, FCRL5, AKAP9, SMG1, TMEM33, TASOR, ZBP1, PCNX1, ZFX, DDHD1, C4BPB, RUFY3, ATM, FBXO15, QTMAN,
HERC1, ANKRD36, ATF2, ZDHHC15, RAPGEF6, TTC21B, KLF12, ZNF776, CEP350, LONP2, RAPGEF2, ZNF354C, RP11-437B10.1, CNKSR3, TEX35, TMOD2, KCTD18, SMG1P3, ZDHHC17, ZMYM5, DDX6, ICA1L, LHFPL5, ERVW-1, BRD10,
DLC1, PEAK1, CAMSAP2, ZNF780A, PTPRG, FAM135A, SRD5A1, AHNAK, GPR137C, FOXL2NB, TMPRSS4, SMG1P1, ZNF674, OMG, DENND4C, PHLDB2, MAS1, ITCH, CAPN7, ZNF426, HELB, LRRC58, ZBTB25, GPATCH2L, USP45,
CSMD3, HACD4, ITPR1, FBXL3, SHOC1, ZNF791, HYCC2, HOOK3, TBC1D19, POTEC, SLC12A6, HTN3, SLC60A2, ZNF615, HCFC2, ZNF268, THUMPD1, LCLAT1, FCHO2, PIK3C3, PAN3, EFCAB5, RASAL2, MIA2, ZNF841,
RP11-9J18.1, MAP4K3, AGBL3, SMC5, ZNF563, TIGD1, ZNF721, TNRC6B, APPBP2, JMY, TRIM4, GIGYF2, TMEM212, OTULIN, RP11-536C10.3, APOL4, NFIB, NBPF10, KAT6B, CYB5R5, BTBD8, GLIPR1L2, ZNF559, ZNF407, ANGEL2,
NKTR, FAM120C, KMT2E, CHD9, OPHN1, CEPT1, PDE8A, ZEB2, RP11-1264N5.1, VPS54, LMBR1, CCDC186, ARHGAP5, PDE6A, ZNF548, TRNT1, NRP1, ANKAR, ASXL2, KYNU, ZNF284, NBAS, SRGAP1, PIBF1, CDK13,
MPDZ, C6orf163, LTN1, ZNF248, AKR1B15, RORA, VPS13C, FOXN2, SHC4, ZBED6, ARB2A, ZNF451, RNF180, LRRC57, DGKH, PTAR1, ARHGEF12, DNAJC13, BTBD7, PTPDC1, ZNF91, CTD-2245F17.3, IQCF3, ZNF829, TBC1D12
